Relations of Homo sapiens DYNLT5 in curated interaction databases, through Pathway Commons

DYNLT5 interacts with ABCG1 (BioGRID) [PMID 26296893]; GAPDHS (BioGRID) [PMID 33961781]; ITPR3 (BioGRID) [PMID 33961781]; LIMA1 (BioGRID) [PMID 33961781]; MAPK11 (BioGRID) [PMID 14680475]; MEOX2 (IntAct/BioGRID) [PMID 25416956]; PPP1R9A (BioGRID) [PMID 33961781]; RBMXL1 (BioGRID) [PMID 33961781]; SVIL (BioGRID) [PMID 33961781].